GO term: iron-sulfur cluster export from the mitochondrion
Species: Rattus norvegicus
Database: Gene Ontology annotations
Description: The directed movement of iron sulfur clusters from inside the mitochondrion into the cytosol by crossing the inner mitochondrial membrane.
Identifier: GO:0140466
Parent terms: is a iron-sulfur cluster transmembrane transport
Aspect: biological process
Evidence codes: ISO sequence orthology; ISS sequence or structural similarity

Genes annotated directly (1):
- Abcb7 (ATP binding cassette subfamily B member 7): involved in, ISS; ISO
